# ZNF234

Organism: Homo sapiens
Source: miEAA, miRTarBase mature

microRNAs (16):
hsa-miR-4797-5p, hsa-miR-3128, hsa-miR-7703, hsa-miR-4252, hsa-miR-221-5p, hsa-miR-6720-5p, hsa-miR-5186, hsa-miR-5586-3p, hsa-miR-196a-3p, hsa-miR-508-5p, hsa-miR-6512-3p, hsa-miR-766-3p, hsa-miR-759, hsa-miR-6849-3p, hsa-miR-4793-3p, hsa-miR-8073
